rRNA processing
Homo sapiens, Harmonizome dataset Reactome Pathways 2024

Any process involved in the conversion of a primary ribosomal RNA (rRNA) transcript into one or more mature rRNA molecules. (Gene Ontology, GO_0006364)

Link: https://reactome.org/PathwayBrowser/#/R-HSA-72312
Set type: pathway
Association: protein-pathway associations from curated pathways
Measurement: association by literature curation

Genes (203):
BMS1, BOP1, BUD23, BYSL, C1D, CSNK1D, CSNK1E, DCAF13, DDX21, DDX47, DDX49, DDX52, DHX37, DIMT1, DIS3, DKC1, EBNA1BP2, ELAC2, EMG1, ERI1, EXOSC1, EXOSC10, EXOSC2, EXOSC3, EXOSC4,
EXOSC5, EXOSC6, EXOSC7, EXOSC8, EXOSC9, FAU, FBL, FCF1, FTSJ3, GAR1, GNL3, HEATR1, HSD17B10, IMP3, IMP4, ISG20L2, KRR1, LAS1L, LTV1, MPHOSPH10, MPHOSPH6, MRM1, MRM2, MRM3, MTERF4,
MTREX, NAT10, NHP2, NIP7, NOB1, NOC4L, NOL11, NOL12, NOL6, NOL9, NOP10, NOP14, NOP2, NOP56, NOP58, NSUN4, NUCLEOLIN, PDCD11, PELP1, PES1, PNO1, PRORP, PWP2, RBM28, RCL1,
RIOK1, RIOK2, RIOK3, RPL10, RPL10A, RPL10L, RPL11, RPL12, RPL13, RPL13A, RPL14, RPL15, RPL17, RPL18, RPL18A, RPL19, RPL21, RPL22, RPL22L1, RPL23, RPL23A, RPL24, RPL26, RPL26L1, RPL27,
RPL27A, RPL28, RPL29, RPL3, RPL30, RPL31, RPL32, RPL34, RPL35, RPL35A, RPL36, RPL36A, RPL36AL, RPL37, RPL37A, RPL38, RPL39, RPL39L, RPL3L, RPL4, RPL41, RPL5, RPL6, RPL7, RPL7A,
RPL8, RPL9, RPLP0, RPLP1, RPLP2, RPP14, RPP21, RPP25, RPP30, RPP38, RPP40, RPS10, RPS11, RPS12, RPS13, RPS14, RPS15, RPS15A, RPS16, RPS17, RPS18, RPS19, RPS2, RPS20, RPS21,
RPS23, RPS24, RPS25, RPS26, RPS27, RPS27A, RPS27L, RPS28, RPS29, RPS3, RPS3A, RPS4X, RPS4Y1, RPS4Y2, RPS5, RPS6, RPS7, RPS8, RPS9, RPSA, RRP1, RRP36, RRP7A, RRP9, SENP3,
SNU13, TBL3, TEX10, TFB1M, THUMPD1, TRMT10C, TRMT112, TSR1, TSR3, UBA52, UTP11, UTP14A, UTP14C, UTP15, UTP18, UTP20, UTP25, UTP3, UTP4, UTP6, WDR12, WDR18, WDR3, WDR36, WDR43,
WDR46, WDR75, XRN2
